Organism: Mus musculus
Source: Gene Ontology annotations
Aspect: biological process
Evidence codes: IBA biological aspect of ancestor; IDA direct assay; IEA electronic annotation; IMP mutant phenotype; ISO sequence orthology; ISS sequence or structural similarity

Genes annotated directly (6):
- Aqp1 (aquaporin 1): involved in, ISS; ISO; IEA
- Aqp11 (aquaporin 11): involved in, ISS; IEA; ISO
- Aqp2 (aquaporin 2): involved in, IEA; ISO
- Aqp3 (aquaporin 3): involved in, IDA PMID:17429015; IBA; ISO; IEA
- Aqp7 (aquaporin 7): acts upstream of or within, IMP (occurs in proximal straight tubule of outer stripe of outer medulla) PMID:15998844 | involved in, ISS; IBA; ISO
- Aqp9 (aquaporin 9): involved in, ISS; IBA; IEA; ISO

GO term: glycerol transmembrane transport
The directed movement of glycerol across a membrane. Glycerol is 1,2,3-propanetriol, a sweet, hygroscopic, viscous liquid, widely distributed in nature as a constituent of many lipids.
Identifier: GO:0015793
Parent terms: is a polyol transmembrane transport; is a carbohydrate transmembrane transport
